Sorafenib
Homo sapiens, DSigDB

Evidence: ChEMBL activity

Targets (2):
- RET (ret proto-oncogene)
- PTPN6 (protein tyrosine phosphatase non-receptor type 6)
